L-malate dehydrogenase (NAD+) activity
Candida tropicalis MYA-3404, Gene Ontology annotations

Catalysis of the reaction: (S)-malate + NAD+ = oxaloacetate + NADH + H+.

Identifier: GO:0030060
Synonyms: NAD-L-malate dehydrogenase activity
Parent terms: is a malate dehydrogenase activity; is a oxidoreductase activity, acting on the CH-OH group of donors, NAD or NADP as acceptor
Aspect: molecular function
Evidence codes: IEA electronic annotation

Genes annotated directly (3):
- MDH1-1 (malate dehydrogenase): enables, IEA
- MDH1 (malate dehydrogenase): enables, IEA
- MDH1-3 (malate dehydrogenase): enables, IEA
